Cratogeomys planiceps: curated Gene Ontology annotations
Source: UniProt-GOA
Evidence codes: ISS sequence or structural similarity

mitochondrial inner membrane (cellular component, GO:0005743)
- MT-CYB (Cytochrome b): located in, ISS
